Organism: Homo sapiens
Source: Enrichr library lncHUB lncRNA Co-Expression
Set type: genes whose expression correlates most with the named gene across public RNA-seq samples
Resource: https://amp.pharm.mssm.edu/lnchub/

Genes (100):
- ACVR2B (activin A receptor type 2B)
- ADD2 (adducin 2)
- ADGRL1 (adhesion G protein-coupled receptor L1)
- ANO8 (anoctamin 8)
- APC2 (APC regulator of Wnt signaling pathway 2)
- ARHGAP33 (Rho GTPase activating protein 33)
- ATAT1 (alpha tubulin acetyltransferase 1)
- ATN1 (atrophin 1)
- ATXN7L2 (ataxin 7 like 2)
- B4GALNT4 (beta-1,4-N-acetyl-galactosaminyltransferase 4)
- BRD8 (bromodomain containing 8)
- CASTOR2 (cytosolic arginine sensor for mTORC1 subunit 2)
- CASTOR3P (CASTOR family member 3, pseudogene)
- CHD7 (chromodomain helicase DNA binding protein 7)
- CHERP (calcium homeostasis endoplasmic reticulum protein)
- CLCN6 (Cl-/H+ antiporter 6)
- CRTC1 (CREB regulated transcription coactivator 1)
- DPF2 (double PHD fingers 2)
- DSCAML1 (DS cell adhesion molecule like 1)
- EHMT2 (euchromatic histone lysine methyltransferase 2)
- FAM168A (family with sequence similarity 168 member A)
- FAM171A2 (family with sequence similarity 171 member A2)
- FAM193A (family with sequence similarity 193 member A)
- FAM90A1 (family with sequence similarity 90 member A1)
- FAM90A26 (family with sequence similarity 90 member A26)
- GAREM2 (GRB2 associated regulator of MAPK1 subtype 2)
- GPR162 (G protein-coupled receptor 162)
- GPR173 (G protein-coupled receptor 173)
- GRIK4 (glutamate ionotropic receptor kainate type subunit 4)
- GRIK5 (glutamate ionotropic receptor kainate type subunit 5)
- GTF2I (general transcription factor IIi)
- HFM1 (helicase for meiosis 1)
- ICA1L (islet cell autoantigen 1 like)
- ING4 (inhibitor of growth family member 4)
- L3MBTL1 (L3MBTL histone methyl-lysine binding protein 1)
- LDB1 (LIM domain binding 1)
- LHFPL4 (LHFPL tetraspan subfamily member 4)
- LINGO1 (leucine rich repeat and Ig domain containing 1)
- LRRC4C (leucine rich repeat containing 4C)
- MAPK8IP1 (mitogen-activated protein kinase 8 interacting protein 1)
- MAST1 (microtubule associated serine/threonine kinase 1)
- MLF2 (myeloid leukemia factor 2)
- MSI1 (musashi RNA binding protein 1)
- MTA1 (metastasis associated 1)
- NLGN2 (neuroligin 2)
- NPIPA1 (nuclear pore complex interacting protein family member A1)
- NRXN2 (neurexin 2)
- OBSL1 (obscurin like cytoskeletal adaptor 1)
- PACS2 (phosphofurin acidic cluster sorting protein 2)
- PEX5 (peroxisomal biogenesis factor 5)
- PIANP (PILR alpha associated neural protein)
- PNMA1 (PNMA family member 1)
- PRPF40B (pre-mRNA processing factor 40B)
- PRR3 (proline rich 3)
- PTPRS (protein tyrosine phosphatase receptor type S)
- PURG (purine rich element binding protein G)
- RAD52 (RAD52 DNA repair protein)
- SALL2 (spalt like transcription factor 2)
- SETD5 (SET domain containing 5)
- SIN3B (SIN3 transcription regulator family member B)
- SMARCC2 (SWI/SNF related BAF chromatin remodeling complex subunit C2)
- SMARCD3 (SWI/SNF related BAF chromatin remodeling complex subunit D3)
- SOX12 (SRY-box transcription factor 12)
- SRGAP3 (SLIT-ROBO Rho GTPase activating protein 3)
- SRSF12 (serine and arginine rich splicing factor 12)
- STK36 (serine/threonine kinase 36)
- SUGP2 (SURP and G-patch domain containing 2)
- SUPT7L (SPT7 like, STAGA complex subunit gamma)
- SYNGAP1 (synaptic Ras GTPase activating protein 1)
- TAS2R14 (taste 2 receptor member 14)
- TBKBP1 (TBK1 binding protein 1)
- TEX22 (testis expressed 22)
- TNPO2 (transportin 2)
- TRO (trophinin)
- TSC2 (TSC complex subunit 2)
- UNK (unk zinc finger)
- USP11 (ubiquitin specific peptidase 11)
- USP5 (ubiquitin specific peptidase 5)
- ZBTB12 (zinc finger and BTB domain containing 12)
- ZFHX2 (zinc finger homeobox 2)
- ZKSCAN7 (zinc finger with KRAB and SCAN domains 7)
- ZKSCAN8 (zinc finger with KRAB and SCAN domains 8)
- ZMYM3 (zinc finger MYM-type containing 3)
- ZNF142 (zinc finger protein 142)
- ZNF382 (zinc finger protein 382)
- ZNF384 (zinc finger protein 384)
- ZNF391 (zinc finger protein 391)
- ZNF425 (zinc finger protein 425)
- ZNF454 (zinc finger protein 454)
- ZNF496 (zinc finger protein 496)
- ZNF512 (zinc finger protein 512)
- ZNF529 (zinc finger protein 529)
- ZNF608 (zinc finger protein 608)
- ZNF660 (zinc finger protein 660)
- ZNF835 (zinc finger protein 835)
- ZNF84 (zinc finger protein 84)
- ZNF843 (zinc finger protein 843)
- ZNF853 (zinc finger protein 853)
- ZNF862 (zinc finger protein 862)
- ZSCAN26 (zinc finger and SCAN domain containing 26)

Set: LINC02449
